Organism: Homo sapiens
Source: ChEA3 tissue library, heart
Content: genes co-expressed with the factor in samples of this tissue

Co-expressed genes (300):
LEMD2, CTB-50L17.10, FKBP8, UNC119, GGA1, RUVBL2, COPE, ATAD3A, RHBDD3, FAAP100, DEAF1, RBM42, DDX41, KATNB1, MLST8, SCRIB, GPS1, RFXANK, GNB2, MVB12A, TRMT2A, PIGQ, TBL3, PTDSS2, SGSM3,
NELFB, BRAT1, MAP2K2, NT5C, PLD3, BBLN, TBC1D10B, PGLS, SCAF1, PFKL, CHID1, TRABD, AAMP, OTUB1, ARF5, RPUSD1, LRRC14, LRRC45, PPP6R1, INTS1, PUF60, SH3GLB2, RFNG, PPP2R1A, FARSA,
CHMP1A, ALDH16A1, WDR18, RAVER1, STRA13, TRPC4AP, MAP1S, XAB2, TCEA2, GPX4, ADAT3, C1orf159, STRN4, MFSD12, SPATC1L, STARD3, ADCK5, OXLD1, TMEM129, ZFPL1, CCDC102A, ABHD8, GUK1, DBNL, SDC3,
AP3D1, ZNF777, USP20, CORO7, ZNF775, PGAP6, SHKBP1, TADA3, RABAC1, TMED1, SLC75A1, FBXW9, LAGE3, RAB40C, R3HDM4, BAK1, PRXL2B, CDK9, ZDHHC12, BAP1, LRWD1, PPP4C, B3GAT3, PTOV1, GALK1,
MRPL28, AGAP3, TAF6L, ARMC6, CTBP1, TELO2, MRTFA, TMEM9, AKAP17A, ZNF837, SHARPIN, TRIR, RASSF7, SSBP4, KLC4, ATG4B, ADISSP, TAB1, SNAPC2, NT5C3B, LYPLA2, LRRC75B, PEMT, LMF2, GIPC1,
COASY, CBX4, RABEP2, ABCA7, TRAF7, DDX49, LMAN2, EIF4EBP1, AKR7A2, LRFN4, PAGR1, ZC3H3, NFKBIL1, PPP1R37, CNPY3, SAMD4B, HDAC10, RUSF1, ZNF446, CDC34, ERI3, PNKP, TPGS1, CXXC1, ZNF444,
CYBA, SLC33A2, BRF1, SCAND1, AP2M1, SAC3D1, SLC26A11, TAF6, TALDO1, DNM2, NOC2L, CCS, CHCHD6, CD320, DHX30, EVI5L, EIF5A, DUS1L, ZNF580, ID3, MOSPD3, LRP3, STX10, SLC25A10, MIF,
GRB2, NRSN2, NAT14, JMJD4, FAM32A, INPPL1, NR2F6, ATP13A1, ISOC2, ABHD17A, PHRF1, SPATA2L, KCTD17, EGLN2, METTL26, RANBP3, DRAP1, GAK, CCAR2, DNPH1, PPP1CA, YIF1B, GPX1, BCAR1, PIK3R2,
AP2A1, ARHGAP33, XKR8, TBC1D13, SLC25A39, PGS1, POLL, B4GALT2, TYSND1, GSTP1, NDOR1, MBD3, DCAF15, TRAPPC6A, PGAM1, ABHD12, SF3A2, LRCH4, RHOT2, VPS16, SLC39A13, HSPBP1, FBXO46, LZTR1, ZFTRAF1,
GLI4, SLC25A22, UROD, INPP5E, INTS5, LZTS2, ZNF598, PBXIP1, VPS37D, PLEKHH3, XRCC1, MIB2, PCED1A, ITPA, CIC, APEH, KIFC2, TBCC, MPG, IRF2BP1, DGKQ, PAXX, SUPT5H, PSMD3, SELENOO,
VARS1, PNMA8B, ACTR1A, PES1, NOSIP, ZBTB22, PIN1, CUTA, UCK1, RGS14, PIH1D1, PEX16, YJU2, RHPN1, MUS81, WDR6, PPP1R14B, DNAL4, CD2BP2, SAMD1, ACY1, TMEM222, FBXL6, DBN1, TBCB,
MED24, DDX54, REEP4, CCDC124, DHX34, MTCH1, TYK2, MIER2, IFT140, EIF3G, DPM2, FBF1, PKN1, GPSM1, ARRDC1, BAD, NCLN, PFN1, SLC38A10, TRIM27, AGPAT1, CORO1B, EIF3I, GIT1, SMARCB1

Transcription factor: HMG20B (high mobility group 20B)
